Gene list: NAM7
Organism: Saccharomyces cerevisiae
Source: YeastEnrichr library PPI Hubs BioGRID 2018
Set type: interaction partners of the named gene

Genes (576):
TMA108, HHF1, VPR1, STB1, ADE2, UIP5, TRP1, FUS2, PHO80, SHR5, RBG2, SMD1, ISY1, MTQ1, PIP2, EDC3, BUD4, RNA1, DAL7, RSA3, YCR102C, SKN7, NFT1, RIO1, FIN1,
HTL1, YBR219C, TIF4631, NIP100, PAU6, LSB1, YOL153C, SPC110, ARG8, SRB8, KIP2, MPS3, MHO1, AAD15, STE12, SHH4, CRC1, YKR005C, DAL2, YCR023C, USA1, ART5, PDL32, ECM9, BIL2,
YHL042W, MCM22, SCP160, CMR1, YHR022C, YIL046W-A, TRM1, GLY1, POL4, ASK10, PEX32, PAU11, YEN1, CTL1, CBF1, QDR3, YDR114C, YOL162W, ASF2, PAU15, ARP7, LST7, PUB1, YDL199C, CTA1,
AAD16, URN1, TTI1, YBR184W, PGS1, PMP1, ARG81, MRX3, CCR4, EAT1, ADY3, AAD4, YAL037W, AKR1, YOR389W, YCR099C, YPL071C, RPL22B, SHU2, SPC97, FRE3, RXT3, TRS23, RPS26A, SRC1,
PRM7, RMI1, SLM4, AFT2, ISW1, ADH3, PET54, YOR019W, COX23, TAD3, HAP5, TCO89, YBR220C, MUD1, HST1, CWC23, YER187W, NAM7, YAR068W, CTF4, PAU10, SPT5, PSF1, DBP2, REG1,
ASM4, SRO9, PDC5, STN1, LTO1, TPC1, NOP19, RRN10, IDP2, SAY1, SLM3, KAR5, SIM1, HPR1, CTR2, HPA2, YNL162W-A, IKS1, DDI3, UBP5, LSM3, JLP1, LSO2, SDD1, RPL25,
YDL211C, SAS2, NUP100, BRE5, RCH1, SHH3, MIP6, SOK2, SNU71, YPL119C-A, PRP46, IES5, YJU3, ARP1, EST3, SHE1, SSY5, AQY2, NPP2, MPT5, BIT2, CPP2, PRP5, BOI2, GTT2,
FMO1, FLO9, CRM1, PXP1, CRS5, CDC40, SWT21, CPA1, ISC10, BMT6, PAU19, CST9, YGR127W, SLY41, NMD4, POP3, HNT2, AMS1, RAD30, YLR460C, OAZ1, MCO6, SRY1, CDC28, UBC12,
NEM1, BPL1, EMA35, MET32, SEC12, YIR043C, ENB1, SWM1, HOL1, ZIP1, OGG1, UPF3, ATG45, ICL1, ALE2, ECM13, UGA4, YOL036W, FET4, SPO16, AVO2, USV1, GRX6, YEL073C, LSM1,
PRM10, REC104, PAU3, YHL026C, HUA1, YBR085C-A, AMD2, PDR11, YLL053C, MSH5, TRM5, SPS1, TRR2, YOL029C, MAL13, PAT1, LYS5, LIH1, RMD6, REC107, UBP3, COG1, RPN11, RTG3, CSM2,
MED8, PXA1, RUP1, HOB2, PCK1, YAT2, PAU23, BDS1, SGF29, MLH2, SKN1, YOR012W, PFA5, CHL4, GPX1, YNG1, GCS1, GMC1, UBC11, LPX1, VHR2, NAF1, YIR016W, TOS2, IMP2,
SSP2, EEB1, GLD1, ZDS1, SPO21, HHF2, YIR018C-A, APL3, TEF1, CAN1, AEP1, BRR1, ATG32, YPL077C, NAB2, DCP1, MSI1, PAC11, IRC10, PHO4, SHU1, MTE1, SMU2, MFA1, LPL1,
SPE1, THI4, PET130, HRT1, YOR302W, YHR210C, SUP35, ARP8, AIM46, HVG1, YHL048C-A, YSP3, GBP2, PEX10, PEX35, CYB5, GID10, PML39, SUL2, SEI1, YCK1, ROM1, RKM4, ERV1, SKP1,
GPD2, NPL3, SDL1, RPS10A, DLS1, FAR7, NIT1, HMI1, MDS3, MED1, EBS1, YHR007C-A, SPR6, IAT4, PAU2, OSI1, CMR3, YBP1, NMD2, RPS6A, PAU1, TOS8, MRX10, ITR2, BUB2,
WSC2, HIS5, MIY2, PRP38, YHL017W, DSE1, SHE10, PLP1, IMO32, PRY3, PUF2, KTR7, DCP2, YKE4, YIG1, ULI1, YGK3, UBC9, CTR3, PML1, PDR3, VHL, RPL16A, SPO23, PAU24,
YGR240C-A, YHR033W, MMR1, FLO1, MPM1, PAU13, DFP2, EXO5, SSB2, ATR2, PAU5, LOT5, ATG34, VRL1, PSD2, CDC34, MIG3, FZF1, IMP3, YIR042C, UGA3, ELA1, QDR1, RIM13, THI74,
YOL014W, RTT105, COS7, DHH1, RME1, YER076C, NEJ1, SRB6, YDL177C, SPP2, PAU4, ASH1, BTT1, NUP192, ATG31, PET18, IRC4, RTR1, YAL063C-A, POS5, NVJ3, LEU2, SAS5, CNM1, RNT1,
RPL4B, PAU17, REC102, SKI7, HIS3, ERC1, SIT1, ZRT1, YLR031W, RAM1, PUS2, POG1, PAB1, YJR149W, YPQ2, KSS1, RIB7, PPT2, SPH1, FLR1, VPS4, FMP52, IPK1, ASA1, SLX1,
YFS1, SEC27, CAT2, MAC1, TIR4, YBR197C, CFD1, RPS9A, MLO1, MPA43, MSL1, HCM1, HOS1, GSY2, ADH4, TMA46, GID7, PAU14, HAL1, ACA1, MIN6, PEX4, DAL3, ESP1, YFL041W-A,
SSE1, YLR046C, NAM8, RAX1, ERV14, KSH1, RDR1, HRR25, YPT32, YPR196W, SPS4, RPS13, GEP5, KTR2, TDA4, PAU8, MDM12, TGL2, RQC2, GTB1, CPR2, DAM1, TDP1, YME1, APA2,
VAM6, MRX8, SPB4, NMA2, ZPS1, TAF13, CHS6, PDR10, GUP2, THI22, APT2, YGL193C, RRN5, IRC7, TOR1, SUP45, PAU12, RRG7, VPS29, LCL3, YER158C, GTO1, PUS1, BIG1, SAD1,
DFP1, IRC19, SSN2, GAS2, MUM3, FLO8, AFT1, ATG40, YOL163W, UBC6, DON1, NUP116, BUD31, ADK2, ARN1, RGD3, YDR249C, ECT1, URA10, SSA3, SSD1, YIL165C, PAU18, ASI2, CCW22,
NMD3, PGK1, HTD2, CYT1, MSH4, ALR1, LCL1, SNP1, DPB3, RGC1, ORC5, SPO1, SNZ1, RRT13, ICE2, YNL046W, HRP1, THI20, FIR1, YOL024W, DIN7, GEX2, MMS22, AYT1, PAU20,
HFM1
